free fatty acid 2-hydroxylase activity
Bos taurus, Gene Ontology annotations

Catalysis of the reaction: a 1,2-saturated fatty acid + 2 Fe(II)-[cytochrome b5] + 2 H+ + O2 = a (R)-2-hydroxy fatty acid + 2 Fe(III)-[cytochrome b5] + H2O. Note that the substrate is a free fatty acid, not a fatty acyl chain within a sphingolipid.

Identifier: GO:0120520
Parent terms: is a fatty acid 2-hydroxylase activity
Aspect: molecular function
Evidence codes: IEA electronic annotation

Genes annotated directly (1):
- FA2H (fatty acid 2-hydroxylase): enables, IEA
